Relations of Homo sapiens SPPL2C in curated interaction databases, through Pathway Commons

SPPL2C interacts with CYSRT1 (IntAct/BioGRID) [PMID 32296183]; MAGI1 (IntAct) [PMID 28514442]; NBPF19 (BioGRID) [PMID 32296183]; NOTCH2NLA (BioGRID) [PMID 32296183]; NOTCH2NLC (IntAct) [PMID 32296183]; PRC1 (BioGRID) [PMID 31586073].